abnormal cerebellum posterior vermis morphology
Mus musculus, Mouse Genome Informatics, Mammalian Phenotype annotations of single-gene genotypes

any structural anomaly of the posterior portion of the narrow middle zone between the two hemispheres of the cerebellum that is located posterior to the primary fissure

Identifier: MP:0000869
Synonyms: abnormal caudal vermis morphology; abnormal inferior vermis morphology; abnormal posterior vermis morphology
Parent terms: is a abnormal cerebellum vermis morphology; is a abnormal cerebellum posterior lobe morphology
Child terms with annotated genes: abnormal cerebellum vermis lobule IX morphology (2); abnormal cerebellum vermis lobule VI morphology (2); abnormal cerebellum vermis lobule VII morphology (2); abnormal cerebellum vermis lobule VIII morphology (2)

Genes whose perturbation gives this phenotype (4):
- En2 (engrailed 2): En2<tm1Alj>/En2<tm1Alj> PMID:8652061; En2<tm2Alj>/En2<tm2Alj> PMID:7909289; En2<tm1Alj>/En2<tm1Alj> PMID:7909289; 1 more
- Lmx1a (LIM homeobox transcription factor 1 alpha): Lmx1a<dr-8J>/Lmx1a<dr-8J> PMID:17019651; Lmx1a<dr-7J>/Lmx1a<dr-7J> PMID:17019651; Lmx1a<dr-kjmi>/Lmx1a<dr-kjmi> PMID:17019651
- En1 (engrailed 1): En1<tm2Alj>/En1<tm2Alj> PMID:17537797
- Npc1 (NPC intracellular cholesterol transporter 1): Npc1<m1N>/Npc1<m1N> PMID:12528192

Further genes annotated to more specific terms (4):
- Msx2 (msh homeobox 2)
- Arcn1 (archain 1)
- Chd7 (chromodomain helicase DNA binding protein 7)
- Gabrb3 (GABRB3, gamma-aminobutyric acid type A receptor subunit beta 3)
